Gene list: GOBP_NEGATIVE_REGULATION_OF_APOPTOTIC_PROCESS_INVOLVED_IN_DEVELOPMENT
Species: Mus musculus
Database: MSigDB 2026.2.Mm, GO biological process
Description: negative regulation of apoptotic process involved in development
Exact source: GO:1904746

Members (6):
- Bmp7 (bone morphogenetic protein 7)
- Foxc1 (forkhead box C1)
- Foxc2 (forkhead box C2)
- Hnf1b (HNF1 homeobox B)
- Tgfbr3 (transforming growth factor, beta receptor III)
- Wt1 (WT1 transcription factor)
